Organism: Mus musculus (genes given as human orthologs)
Source: Harmonizome dataset MPO Gene-Phenotype Associations
Set type: phenotype
Association: gene-phenotype associations from phenotyping studies of knockout mice
Measurement: association by various assays depending on phenotype

Genes (19):
DRD1, CCDC88A, CLCN3, DLX5, PTF1A, VPS54, ARX, DBX1, MKLN1, LBX1, KLK8, PLAUR, GBX1, HELT, BDNF, PPT1, CLN5, DRD2, CHRNA7

Set: abnormal gabaergic neuron morphology
any structural anomaly of the neurons that utilize gamma-aminobutyric acid as a neurotransmitter (Mammalian Phenotype Ontology, MP_0003245)
Link: http://www.informatics.jax.org/searches/Phat.cgi?id=MP:0003245
